Factor: USF3 (upstream transcription factor family member 3)
Species: Homo sapiens
Database: ChIP-Atlas target genes
Method: ChIP-seq peaks within 1 kb of the transcription start site, averaged over public experiments; at most 1,000 genes are listed

Genes ranked by mean peak score (352):
MTRNR2L2, NPAS4, MTRNR2L8, IQSEC3, XKR7, HTR5A, DBI, C2orf76, CELSR3, RAB37, RANBP3, GLRA1, CPLX2, LHFPL5, CHGB, L1CAM, BARHL1, KATNA1, H4C12, ABCC6, SLC7A6OS, PRMT7, STX16, CDIP1, NOL7,
MED23, LEMD3, HBQ1, POLR3E, AAR2, TM9SF1, NRL, DCAF11, ANKRD36, KDM3A, TMEM230, RNF130, IKZF3, HERPUD1, TIGD1, EIF4E2, PMS2, AIMP2, LDHA, BRMS1L, UBE2Q1, SNAP25, SGTA, VGF, ANKRD36C,
EBAG9, USPL1, HMGB1, PRMT5, TINF2, RPL31, TMX3, TMEM106B, CCDC102B, SLC25A10, CENPA, ZFYVE27, SLC25A21, HPCA, CDCA7, ABCA3, TLE4, STK25, RBM18, PCNA, MRRF, MAPK8IP2, KCNK12, ZC3H6, SCFD1,
HECTD1, CMTR2, CHRM4, DHRS4L2, RBSN, RAB5IF, DTD2, RNASEH1, PET117, KAT14, USP14, LRP2BP, ANKRD37, SPOP, NR1D1, RBM28, NDUFS7, FOXN2, RPL5, HEMK2, MRPS23, IFNAR1, GCFC2, IPO4, AATF,
DDX1, PIK3R3, CPQ, ATIC, GTF2H2C_2, GTF2H2, MTIF2, RFC1, BMS1, RIOK1, KANSL3, CAGE1, SPAG4, SLC22A4, MRPL3, LYRM2, HDAC4, ZCCHC3, FAM151B, ENOSF1, PHOSPHO2, PGRMC2, CFAP20, CFAP210, SDHAF3,
PUM2, NAGK, CNPY3, PSMD7, CIMIP6, H4C3, FANCL, RPS7, NHLRC1, VRK2, TLE1, MRPL38, EVI5, EIF4A3, E2F6, RMND5A, IRF9, EFTUD2, DNAAF19, THNSL1, OSBPL8, NBPF1, SAYSD1, NEURL2, KIF22,
GOPC, GMCL1, G2E3, CTSA, PABPN1, MOB4, AKAP10, WTAP, SOD2, MAPK6, G6PC3, PTPRS, GAS2L3, DSCC1, UCHL5, STX18, RO60, POLE4, MSH2, CPNE4, NME1-NME2, NME1, FIGNL1, EFCAB13, CISD1,
CEP295, FMNL3, DHRS4L1, DHDDS, BLOC1S6, ZNF219, LMCD1, COPS8, AGPS, RABL2B, STAT1, CDPF1, ZNF451, NME6, MTF2, MRM3, GLOD4, DPY19L4, CASC3, PPP1R3C, NACA, GINS1, GADD45B, DCLRE1C, ADAM17,
SMIM8, RABGGTA, NANP, ETNK1, CLK1, CCNC, WASHC2A, PHF3, CKLF-CMTM1, CKLF, ARL6IP1, ZNF337, SURF6, SPAG16, CHEK1, ACTR3, PHF1, ZFP37, RSPH3, ADI1, UBFD1, SRSF1, PDCL3, NOB1, NAT10,
EARS2, ZNF292, PTGES3, POLR2J3, DHRS4, C1QBP, C10orf88, PSMF1, HMGN3, GTF3C2, CTNNB1, AIP, KCTD5, PDF, PBLD, HNRNPH3, FAM111B, DDX56, VARS2, SNRPB, EXD1, CHP1, VTA1, NMBR, HEXA,
GEMIN2, CRLS1, SPATC1L, LTV1, LATS1, ZNF184, TOMM6, TAF3, NCOA3, DCP1A, PPP4R3B, LOC112694756, TNS1, TBL3, SAXO1, RRAGA, RPS6, NET1, GOLGA5, BCAS3, ATP5MC2, UCKL1, SNRPB2, CTR9, COCH,
RAD50, PLEKHG6, ZNF23, SLBP, SEC23A, SCGN, RSRC1, OCEL1, IST1, EZH1, ALG1, WDR74, ESYT3, USP37, TTPAL, NSUN5, CNOT9, CCDC59, ARHGAP18, THTPA, TAF1B, CTSL, ATR, POLR3B, HM13,
HEATR5A, GORASP2, ZFR, MXD1, DDX18, MRPL40, IMMT, HIRA, DNAJC25-GNG10, DNAJC25, ASCC3, RIOK2, NDUFB5, MRPL47, TMOD3, STAM2, NUDT15, CNPPD1, TRAM1, MRPS28, CDC73, UGGT1, MRPL45, GTF3C6, CUL7,
TPM3, SCAND1, NFX1, MARCHF7, TOMM22, NDUFAF1, COMMD2, WDR33, C8orf82, GTF2A1, C18orf21, APMAP, NOL11, DYNC2I1, TMEM186, PMM2, TLE3, ROMO1, NFS1, TMEM181, BCLAF1, SDR39U1, SLX1B, SLX1A, BOLA2B,
BOLA2-SMG1P6, BOLA2
